Organism: Caenorhabditis elegans
Source: TargetScan Worm 6.2
Method: predicted from conserved seed matches in 3' UTRs; 8mer sites are usually the strongest, then 7mer-m8 and 7mer-A1

Predicted targets with a conserved site (138):
sphk-1, oaz-1, F35G2.1, hrg-3, K10C3.4, tyr-1, grl-16, kin-29, catp-5, grl-4, ZK643.5, chd-7, slcf-1, R151.4, hif-1, cox-14, asm-1, acl-5, ins-1, F57G12.1, F57G12.2, phf-14, R144.6, rpl-26, kcc-2,
nit-1, lpl-1, syd-1, pqn-18, tmd-2, T20F10.2, mfsd-6, rabi-1, ptpn-22, sri-21, nhr-1, nprl-3, nhl-1, cog-1, mdt-15, sphr-1, mnk-1, F35D2.1, F08G2.5, gld-2, gei-15, T25E4.1, T20F5.7, gls-1, gld-4,
C44H4.8, asd-2, ima-3, K07E1.1, Y51H1A.7, F38B6.7, F52C12.2, F59A3.5, Y15E3A.5, pqn-20, nhr-19, mel-11, hecd-1, agl-1, memb-1, F44B9.5, Y53F4B.14, T27A10.6, fkh-8, K11D9.3, slc-17.2, egl-3, R02F2.1, abf-5, F33D4.4,
marg-1, ncr-1, W06A7.4, C27H6.9, T05C12.8, rps-9, Y40B1B.7, best-7, pkg-2, tag-307, prk-2, ace-3, rfip-1, npr-4, meic-1, icd-1, inx-9, rfip-2, dop-2, M60.7, C06A5.3, nssp-57, shn-1, pad-1, cit-1.2,
nssp-60, nac-2, pitr-1, skn-1, M03B6.3, blos-1, ZC449.4, eat-16, nhl-2, magi-1, F15A8.7, glycosyltransferase, apl-1, dhhc-4, D1081.5, C39B10.1, K01A11.1, hsp-12.1, W05H9.3, C29H12.6, F13H10.3, sqv-3, ddr-2, nep-1, glb-1,
ldb-1, inx-1, myo-3, F17C11.12, spp-16, H18N23.2, dylt-2, act-4, M195.2, mlk-1, act-3, F53C11.4, E02D9.1

microRNA family (representative): cel-lsy-6
